GO term: cortical cytoskeleton organization
Species: Danio rerio
Database: Gene Ontology annotations
Description: A process that is carried out at the cellular level which results in the assembly, arrangement of constituent parts, or disassembly of cytoskeletal structures in the cell cortex, i.e. just beneath the plasma membrane.
Identifier: GO:0030865
Synonyms: cortical cytoskeleton organisation
Parent terms: is a cytoskeleton organization
Child terms with annotated genes: cortical actin cytoskeleton organization (23)
Aspect: biological process
Evidence codes: IBA biological aspect of ancestor

Genes annotated directly: involved in, IBA (5):
rhoga, rhobtb2b, ppp2r3c, rhobtb1, rhobtb4

Further genes annotated to more specific terms (23):
anln si:dkey-178k16.1 rab11fip5b rtknb actr3b rtkna llgl2 nckap1 amotl2a rab13 rock1 rab25a vgll4a iqgap2 llgl1 epb41l2 rab11fip5a epb41l3a epb41b rock2b epb41a dlg1b dlg1a
